fibrodysplasia ossificans progressiva
Mus musculus, Alliance of Genome Resources disease annotations

A connective tissue disease that is characterized by progressive ossification of skeletal muscle, fascia, tendons, and ligaments and has material basis in heterozygous mutation in the ACVR1 gene.

Identifier: DOID:13374
Synonyms: ACVR1-RELATED CONDITION; FOP; myositis ossificans progressiva; progressive myositis ossificans; progressive ossifying myositis; stone man syndrome
Parent terms: is a autosomal dominant disease; is a connective tissue disease
Evidence codes: IEA electronic annotation; TAS traceable author statement

Associated genes (8):
- Bmp8b (bone morphogenetic protein 8b): implicated via orthology, IEA based on gbb (Dme)
- Acvr1 (activin A receptor, type 1): implicated, TAS (Acvr1<tm2.1Vlcg>) PMID:26333933; TAS (Acvr1<tm2.1Vlcg>) PMID:26896819; TAS (Acvr1<tm1Emsh>) PMID:22508565 | implicated via orthology, IEA based on ACVR1 (Hsa), sax (Dme)
- Bmp7 (bone morphogenetic protein 7): implicated via orthology, IEA based on gbb (Dme)
- Bmp8a (bone morphogenetic protein 8a): implicated via orthology, IEA based on gbb (Dme)
- Bmp6 (bone morphogenetic protein 6): implicated via orthology, IEA based on gbb (Dme)
- Bmp4 (bone morphogenetic protein 4): implicated, TAS (Tg(Eno2-Bmp4)3Jake) PMID:15466378
- Acvrl1 (activin A receptor, type II-like 1): implicated via orthology, IEA based on sax (Dme)
- Bmp5 (bone morphogenetic protein 5): implicated via orthology, IEA based on gbb (Dme)
